microRNA set: RXFP4
Species: Homo sapiens
Database: miEAA, miRTarBase mature

microRNAs (9):
- hsa-miR-1199-5p
- hsa-miR-1225-3p
- hsa-miR-1233-3p
- hsa-miR-1281
- hsa-miR-361-3p
- hsa-miR-3943
- hsa-miR-4303
- hsa-miR-6751-3p
- hsa-miR-6778-3p
